# GNRHR

Organism: Homo sapiens
Source: Harmonizome dataset Pathway Commons Protein-Protein Interactions
Set type: interacting protein
Association: protein-protein associations from low-throughput or high-throughput protein-protein interaction data
Measurement: association by data aggregation

gonadotropin-releasing hormone receptor. This gene encodes the receptor for type 1 gonadotropin-releasing hormone. This receptor is a member of the seven-transmembrane, G-protein coupled receptor (GPCR) family. It is expressed on the surface of pituitary gonadotrope cells as well as lymphocytes, breast, ovary, and prostate. Following binding of gonadotropin-releasing hormone, the receptor associates with G-proteins that activate a phosphatidylinositol-calcium second messenger system. Activation of the receptor ultimately causes the release of gonadotropic luteinizing hormone (LH) and follicle stimulating hormone (FSH). Defects in this gene are a cause of hypogonadotropic hypogonadism (HH). Alternative splicing results in multiple transcript variants encoding different isoforms. More than 18 transcription initiation sites in the 5' region and multiple polyA signals in the 3' region have been identified for this gene. [provided by RefSeq, Jul 2008] (NCBI Entrez Gene Database, 2798)

Genes (8):
- GNRH1 (gonadotropin releasing hormone 1)
- GRK2 (G protein-coupled receptor kinase 2)
- GRK3 (G protein-coupled receptor kinase 3)
- GRK4 (G protein-coupled receptor kinase 4)
- GRK5 (G protein-coupled receptor kinase 5)
- GRK6 (G protein-coupled receptor kinase 6)
- GRK7 (G protein-coupled receptor kinase 7)
- RGS10 (regulator of G protein signaling 10)

Link: http://www.ncbi.nlm.nih.gov/gene/2798
